Tendon
Homo sapiens, Enrichr library Jensen TISSUES

Set type: genes or proteins expressed in a tissue or cell type
Resource: http://tissues.jensenlab.org/

Genes (110):
ABCG8, ACAN, ACP5, ADAMTS5, AGBL2, AKT1, AKTIP, ALB, APOB, B2M, BCKDHA, BGLAP, BGN, BMP2, BMP7, C6orf15, CASP3, CCL2, CCL5, CCN2, CD163, CD34, CD4, CD40LG, CD44,
CD68, CD8A, CDH11, CHI3L1, CNMD, COL1A1, COL2A1, COL3A1, COL5A1, COMP, CPLANE1, CRP, CSF2, CTSK, CXCL12, CXCL8, DCN, ELN, ENG, FAM111B, FGF2, FMOD, FXN, GDF5, GDF6,
GDF7, HBA1, ICAM1, IFNG, IGF1, IL10, IL15, IL17A, IL1A, IL1B, IL1RN, IL2, IL4, IL6, ITGB1, LAX1, LHB, LMNA, LUM, MAPK8, MKX, MMP1, MMP13, MMP14, MMP2,
MMP3, MMP9, MRAP, MSLNL, NOTCH1, PADI4, PHB2, PRG4, PTBP2, PTGS2, PTPRC, RUNX2, SCX, SELE, SIK1, SMAD9, SOX9, TAC1, TGFB1, TGFB3, THBS4, THY1, TIMP1, TIMP2, TNC,
TNF, TNFRSF11B, TNFRSF1B, TNFSF11, TNMD, TWIST1, UBE2D1, VCAM1, VCAN, VEGFA
